Organism: Mus musculus
Source: Mouse Genome Informatics, Mammalian Phenotype annotations of single-gene genotypes

Genes whose perturbation gives this phenotype (6):
- Agt (angiotensinogen): Agt<tm1Unc>/Agt<tm1Unc> PMID:7708716; Agt<tm1Ii>/Agt<tm1Ii> PMID:8675666; Agt<tm1Afu>/Agt<tm1Afu> PMID:9507198
- Agtr1a (angiotensin II receptor, type 1a): Agtr1a<tm1Tma>/Agtr1a<tm1Tma> PMID:8878439; Agtr1a<tm2Tma>/Agtr1a<tm2Tma> PMID:8878439
- Mir204 (microRNA 204): Mir204<tm1Liam>/Mir204<tm1Liam> PMID:32487559; Mir204<tm1Liam>/Mir204<+> PMID:32487559
- Ren1 (renin 1 structural): Ren1<tm1Tkh>/Ren1<tm1Tkh> PMID:15563565
- Vegfa (vascular endothelial growth factor A): Vegfa<tm1Pec>/Vegfa<tm1Pec> PMID:12039984
- Wt1 (WT1 transcription factor): Wt1<tm2Hst>/Wt1<+> PMID:10077614

Phenotype: abnormal kidney interlobular artery morphology
any structural anomaly of the branches of the arcuate arteries of the kidney that radiate outward throught the renal columns and supply the glomeruli
Identifier: MP:0011316
Synonyms: abnormal cortical radiate arteries morphology; abnormal cortical radiate artery morphology; abnormal interlobular artery morphology; abnormal renal interlobular artery morphology
Parent terms: is a abnormal kidney cortex artery morphology
